Organism: Homo sapiens
Source: ChEA3, ARCHS4 co-expression library
Content: the 300 genes whose expression follows the factor's most closely across public RNA-seq samples

Co-expressed genes (300):
WDR38, LRRC46, CFAP73, GAS2L2, RSPH1, TMEM190, LDLRAD1, TPPP3, CCDC78, DNAI2, TEKT1, CLXN, ZMYND10, CCDC17, LRRC10B, CD164L2, CCDC33, CAPS, CFAP45, SNTN, MS4A8, TSPAN1, CIBAR2, DCDC2B, UBXN10,
CDHR3, LRRC71, CAPSL, STOML3, SPAG6, CFAP157, ANKRD66, ODAD1, ALDH3B1, LRRC23, SPATA18, PLEKHS1, SPEF1, FAM216B, SLC44A4, CIMAP3, CFAP65, ROPN1L, DNAI1, DRC1, SAXO2, SCGB1A1, CYP2F1, CFAP126, CYP4B1,
BPIFB1, CFAP100, TUBA4B, MAPK15, CROCC2, SCGB3A1, PRR29, NWD1, WFDC2, MORN5, VWA3B, DNAAF1, RSPH4A, LOC102723475, DRC3, CACNG6, NHLRC4, CCDC190, CIMIP2B, APOBEC4, DTHD1, CNGA4, TMEM231, CLIC6, MAP3K19,
ADH7, CFAP52, CFAP77, CFAP57, MSMB, ALDH3A1, CFAP43, GSTA2, CFAP46, FAM81B, CCDC146, TEKT4, MUC5AC, VWA3A, DNAAF3, CFAP70, DNALI1, PLEKHG7, CFAP263, CELSR1, CETN2, FHAD1, CRACDL, ARMC3, CDS1,
CFAP184, CFAP91, DNAH2, DNAH3, ALOX15, CHST9, ODAD2, PRDX5, DNAH10, SPAG8, CROCC, ODAD3, DYNLRB2, CFAP144, FANK1, DLEC1, SLPI, ODAD4, AGBL2, TSPAN19, CCDC187, CFAP99, DNAH9, ZBBX, CXCL17,
RIBC1, ERICH3, ATP2C2, DYDC2, ECT2L, CCDC89, SPAG17, DZIP1L, CFAP44, GSTA1, SRD5A2, DNAJA4, CCDC40, HYDIN, AK8, CIMAP1B, WFDC6, SAXO4, TEKT2, AK7, RABL2B, TTLL9, TTC29, DUOX1, KATNIP,
ARHGAP39, RAB36, AQP5, IFT172, CCDC60, CAPN9, CDHR4, AQP3, IFT140, MARCHF10, DNAH5, TMC4, PRR15, TSNAXIP1, MUC20, TUBB4B, TJP3, SERPINB11, BBOF1, AGR3, EFHC1, ADGB, DRC7, DRC2, DNAH12,
ZDHHC1, DNAH6, RRAD, LRP11, TIPE1, EPHX1, NEK11, TTLL10, LRRC18, WNT9A, CYP2A13, MUC4, MUC15, ST6GALNAC1, LRRC43, SCNN1B, SLC22A4, CFAP206, NSUN7, SPEF2, NEK10, DYNLT4, LRRC56, VSTM2L, DNAI3,
CYP2B7P, CCDC170, ELF3, RABL2A, AKAP14, DRC9, DRC10, SPA17, CES1, TRPV4, CFAP221, BAIAP3, ZNF474, RSPH10B, DHRS9, MDH1B, DYNLT5, IFT27, CATSPERD, ST6GALNAC2, SPATS1, KIF19, MROH9, DNAI7, MUC16,
EFHB, FXYD3, PPIL6, HSPD1P21, DNAH1, TTC21A, SCNN1A, RP1, OSCP1, TEX26, KCNRG, DNAJB13, CIB1, SLFN13, SLC22A23, AMY1C, IL5RA, CLMN, ERN2, GOLGA2P7, BICDL2, PROM1, UNC119B, PTPRU, AGR2,
CFAP61, IQCE, TOGARAM2, DENND6B, MYH14, ENKUR, KNDC1, TFF3, CYB561, IFT54, CC2D2A, NHSL3, CHST6, NME5, SLC27A2, CMTM4, TP73, ZBTB7C, RSPH9, CCDC39, DDR1, SCPEP1, DNAH11, FAM174A, CYP4X1,
CGN, GPR162, SACK1E, CFAP53, NPHP1, STEAP3, ANKUB1, PROS1, B4GALNT3, TMEM232, RSPH10B2, BAIAP2, TMT1A, DNAH7, FAM187A, MAPRE3, SEC14L3, MORN2, PLXNB2, DRC4, BAIAP2L1, RFX2, ALCAM, FAM3D, ABHD2

Transcription factor: FOXJ1 (forkhead box J1)
